GO0036120 cellular response to platelet derived growth factor stimulus
Homo sapiens, miEAA, miRWalk GO mature

microRNAs (4):
hsa-miR-204-5p, hsa-let-7a-5p, hsa-miR-25-3p, hsa-miR-224-5p
